Taenia tecta
Mus musculus, Enrichr library Allen Brain Atlas

Set type: genes expressed above or below the brain average in a brain structure
Resource: http://www.brain-map.org/

Up-regulated or higher (448):
A3galt2, Aanat, Abcb10, Abcc6, Acbd4, Acot4, Actl6a, Acvr1c, Adck5, Adgrf1, Afm, Agbl3, Prg3, Aldh1b1, Aldh3a1, Ambp, Angptl4, Ankrd1, Ankrd17, Ankrd45, Anks3, Ap1m2, Aqp8, Arhgap25, Arhgap42,
Arid5a, Arl13a, Armc8, Arpc1a, Arrdc5, Arx, Asb15, Asb7, Aspm, Astl, Atxn7l3b, Bace2, Baiap2l2, Bank1, Bbs1, Bcl2a1a, Bcorl1, Bet1, Bmp3, Bub1b, C11ORF91, C12ORF60, C14ORF80, C18ORF21, C1d,
C1qtnf3, C20ORF194, C2ORF44, C5ORF45, C8ORF58, C9ORF116, C9ORF43, Ca1, Calr3, Casp4, Casp9, Cbl, Ccar1, Ccdc27, Ccl5, Ccn2, Ccnd2, Ccnyl1, Cd180, Cd19, Cd274, Cdc25c, Cdh13, Cdh16, Cemip2,
Cetn2, Chmp6, Chrna2, CHST6, Chst7, Clec1a, Clec4a2, Clec7a, Clhc1, Clu, Cngb3, Col6a1, Cox15, Cox19, Cpa6, Cpsf1, Cpsf4l, Crabp1, Crb1, Crip1, Csn3, Cst6, Cxcl12, Cysltr2, Dcstamp,
Dcx, Ddr2, Dedd, Dek, Dennd1a, Dhrs9, Dlx2, Dnajb9, Dnajc19, Dntt, Dpp4, Dpys, Dusp2, Dut, Dydc2, Efna4, Emp1, Endog, Entpd8, Ephx2, Eri1, Ets2, Ezh2, Fam180a, Fam3c,
Fbln2, Fbxo48, Fcer1g, Fer1l5, Fgfbp1, Figla, Flna, Fosl2, Frzb, Fscn2, Ftmt, Ftsj3, Fut7, Fzd10, Gabpa, Gabrr1, Gabrr2, Gadd45g, Gal3st2, Gata1, Gbp2, Gdf15, Gdpd3, Gdpd4, Gfer,
Gjb4, Gkn1, Glra2, Gng12, Gng4, Gnpda2, Golga4, Gpbp1l1, Gpr3, Gpr65, Gprc5a, Grem2, Grip1, Grk5, Gstm1, Gtf2h3, Gtpbp4, Guf1, Gzma, Has2, Hat1, Heatr1, Helt, Hephl1, Hes1,
HIST2H3A, Hoxb4, Hoxd13, Hspa1l, Ifit1, Ifngr2, Igbp1, Igf1, Igsf1, Igsf21, Il1rl2, Il36a, Il4i1, Il5, Inhbc, Ipo5, Isg20l2, Ism1, Ivns1abp, Kank1, Kank3, Kcng2, Kcnj6, KIAA0040, Kiss1,
Kpna2, Kpna7, Krt15, Krt17, Lama4, Ldlrad3, Lgals12, Lgr6, Lilrb4a, Lipt1, Lman1l, LOC730159, Lrch4, Lrrc15, Lrrc25, Lrrc63, Ltbp1, LTO1, Ly9, Lyzl1, Mamstr, Map2k2, Mas1, Matcap1, Matn2,
Mcm6, Mctp1, Mdc1, Med11, Med9, Metap1, Mgat4c, Mmp21, Mnx1, Morn4, Mrgprd, Mtx2, Myo3a, Myocd, Myot, Nab1, Nasp, Ncapg2, Ndst4, Nectin1, Neil2, Nemp2, Neurog2, Nhp2, Nipal3,
Nlrp9b, Nmur2, Npc1l1, Nr0b2, Nsun3, Ntaq1, Nubpl, Nudt16, Nup210l, Oc90, Ocel1, Or10a2, Or10w1, OR1I1, Or1q1, Or2t6, Or4k1, Or52b2, OR7C1, OR8H1, Ormdl1, Osbpl11, Ostn, Otx1, Pcdha12,
Pcdhgb1, Pck1, Pcna, Pcsk5, Pdcd5, Pdgfc, Pfdn4, Pgap1, Pglyrp3, Phf13, Pik3c2a, Pik3ip1, Pkp4, Pla2g4c, Plb1, Plch1, Plekha2, Ccn3, Pm20d2, Pnpla5, Pold1, Polr1h, Ppara, Ppfibp1, Ppid,
Ppp1r35, Ppp1r3d, Ppp3r2, Ppp6c, Prc1, Prf1, Prpsap1, Prr15l, Psma8, Pstpip1, Ptger3, Ptpn1, Ptprh, Ptx4, Pus3, R3hdml, Rab22a, Rab26, Rab39b, Rab44, Rack1, Rai14, Rapgef6, Rapsn, Rasa2,
Rdh12, Rims4, Ripor3, Rnasel, Rnf183, Rwdd2a, S100a4, S100g, S1pr1, Sdk2, Sec61b, Sec61g, Sla, Serpina11, Serpina12, Serpina5, Serpinb13, Sgo2a, Sh2d6, Sh3tc2, Sirpb1a, Sit1, Six5, Slc12a1, Slc13a1,
Slc13a2, Slc15a4, Slc22a14, Slc22a2, Slc24a4, Slc25a21, Slc25a29, Slc26a3, Slc30a10, Slc38a5, Slc39a2, Slc40a1, Slc44a5, Slc45a2, Slc49a4, Slc60a1, Slc67a2, Slc7a7, SLCO1A2, Slco4c1, Slfnl1, Snapc2, Snta1, Snx8, Sox17,
Sox4, Sox5, Sp8, Spata22, St6gal2, Stard5, Ston1, STRA13, Styxl2, Sun3, Surf4, Taar6, Tafa2, Tafa4, Tarbp2, Tatdn3, Tbc1d14, Tbx2, Tceanc, Tcf15, Tcf3, Tdrd6, Tekt3, Tent4b, Tex22,
Tfap2e, Tff3, Tfpi2, Tgds, Thbs4, Thra, Tm4sf20, Tmeff1, TMEM110-MUSTN1, Tmem131l, Tmem181a, Tmem240, Tmem245, Tmem40, Tmem69, Tmprss15, Tnfaip2, Top2a, Tox, Tpo, Trim40, Trp53, Tshr, Tslp, Txndc17,
Ugt2a1, Unc45b, Usp37, Usp42, Uxt, Vac14, Vgll1, Vsig2, Wdr25, Wif1, Wnt16, Wnt3, Wnt5b, Wnt7b, Ypel1, Zbtb33, Zfp518a, Zfp786, Zfr, Zmynd15, ZNF595, ZNF839, Znhit2

Down-regulated or lower (512):
Aifm1, Plekha8, Gjc3, Bend6, Vars2, Nagpa, CYP4F2, Tmem160, Foxr2, Dio1, Fcrl1, Atg2a, Ccdc22, Arrdc2, Slc16a6, Adipor2, G6pc3, Trim28, Olfm4, Ctsw, Znhit6, Tmprss4, Rcbtb1, Ltbp3, Oprk1,
Hgsnat, Lcat, Csad, Wfdc9, Ephb2, Clcn5, Klhl1, Otx2, Mlxipl, M6pr, Htra2, Sncg, Baz2b, Nsmaf, Mid1ip1, Gtf2a1l, Hsd11b2, Slco4a1, Csrp3, Chrac1, Ankrd24, Slco5a1, Rnaseh2c, Cdkn2d, Spag6,
Lrrcc1, Aen, Cfap52, Plcb4, Agmat, Zfp609, Gcgr, Ubac1, Zfhx4, Prodh2, Cytl1, Pgap6, Lax1, Pou2af1, Irx1, Gas2, Dlx5, Rcan3, Cables1, Rab9b, Emb, Parp16, C11ORF54, Acap1, Ucp3,
Lrp10, Ccdc54, Slc6a9, Cep350, Mme, Unc119b, Nudt5, Akap12, Actl9, Plscr3, Orc3, Sgpp2, Loxl2, Fbn2, Katnip, C6ORF165, Dnajc12, Pigz, Mrgprf, Agtr2, Lrrc39, Tcf23, Atmin, E2f2, Eaf1,
Hlcs, Sstr5, Tmigd1, Map7d3, Itih3, Efemp1, Tmem167, Slc4a2, Golim4, Tmem145, Ampd2, Snx9, Sall2, Mrgprx2, Hps6, Arl6ip4, Glb1, Mtss1, Mrpl54, Chst3, Edn3, Golt1a, P4ha3, Artn, Zfp326,
Pkib, Spink5, Mob2, Cntln, Sdsl, C1qtnf12, Creb3l3, Itpkb, Fntb, Slc17a3, Mtrr, Hspb6, Pgm3, Upp1, Nxt2, Tssk3, Rora, Or52j3, Rbms3, Optn, Adcyap1, C2cd3, Tmt1b, Vat1, Ovch2,
Myl2, Plcd1, Zfp512, Bphl, Sstr3, Pard6a, Fbxo30, C4ORF19, Soat2, Map3k15, Lrguk, Hapln4, Fam149a, Dgcr2, Rad1, Kif26b, Pepd, Stard9, Lepr, Slc52a2, Tgif1, Nup42, Opa3, Cenpl, Cd209a,
Grhpr, Nr1i3, Snip1, C9ORF156, Cpa2, G6pc2, C3ORF20, Kcng4, Aldoc, Xk, Il12b, Dtx3l, Prmt7, Impg1, Pctp, Numa1, Prss36, Cbln1, Rbp2, Pno1, Epha8, Pigt, Ofd1, Poll, Yipf2,
Greb1, Mpl, Plekha4, Acsm5, Nkapl, Kazald1, Rdm1, Ube2q2, Samm50, Efcab9, Nfkbie, Rmi1, Rgs10, Sgo1, Clec4n, ZNF175, Eppk1, Aspg, Dcun1d1, Lamtor2, Nudt12, Gjd2, Sntn, Pparg, Epha1,
Adgre5, Ccdc63, Fnta, Vamp1, Rgs16, Yipf6, Hmg20b, Ubxn8, Ptprcap, Idi1, Timm8a1, Guca2a, Sdr42e1, Spata4, F2r, Has3, Plekhb1, Pole3, Adamts14, C15ORF61, Gpr151, Ei24, Rps6ka6, Il7r, Ltb4r1,
C12ORF66, Ms4a5, Tsen2, Slc22a5, Samd15, Utp11, Hmx3, Arrdc1, ZNF566, Smc1b, Cldnd2, Gpatch2, Dach1, Slc3a1, Afp, Cecr2, SERHL2, Tmem208, Ttll7, Pmel, Zdhhc20, Apaf1, Zcchc2, Nrg3, Rims3,
Btd, Yars1, Anxa10, Mtbp, Popdc2, Grb10, Eci1, Prr5l, Acer2, Nck1, Gnat3, Pklr, Map3k6, Timp4, Cited1, Plcb2, Kank2, St8sia6, Trim72, C1ORF233, Ccdc13, Foxo4, LOC100652824, Prkd1, Lrrc8b,
DAZ2, Fzd9, Atp13a4, Tcerg1, Naa50, Gpld1, Izumo3, Birc7, Fat1, Ptgis, TPD52L3, Tmem150b, Taf1c, Paqr7, Slc27a2, Etfa, Tmem154, Cyp39a1, Bcl2l14, Exosc4, Def6, Elovl2, Fhdc1, Fbxo40, Ifng,
Krt8, Gemin7, Dppa5a, Otud7b, Arhgap24, Trpv6, Pram1, Trim56, Oca2, Elovl1, Ccdc127, Sftpd, Ubqlnl, Hoxd3, Cxcr6, Il1r1, Ints9, Styk1, Psmb3, Kcnj10, Klb, Esrp2, Hspb8, Sparc, Ptafr,
Crebl2, Eda2r, Nox3, Ttc33, Fam89a, Crybb1, C16ORF70, Dok7, Myorg, Septin6, Mcc, Ttc34, Slc39a14, Pgp, Pcolce2, Pdcd2, Stat5a, Angptl6, Ak8, C7ORF49, C11ORF74, Tmem134, Tuft1, Nfkbib, Ddx60,
Fam89b, Fam167b, Tnni1, Fgfr3, Mrm1, G0s2, Rabep2, Antxr1, Arhgef40, Rbm11, Cdh22, Txndc8, Slc34a2, Scx, Sigmar1, Timm17b, Tat, Stard10, Krt18, Ikzf2, Nudt17, Pglyrp1, Reep4, Sack1h, Dpy19l2,
Poglut1, Hes6, Rhbdf2, Cd40, Commd5, Spef2, Tfap2c, CYP4A22, Nr1h3, Evpl, Zcwpw2, Angpt2, Cstb, Pakap, Prox2, Sh2b2, Ddx51, Mlycd, Sowahd, Dmc1, Hipk4, Erbb2, Itgb4, Gpr87, Gjb6,
Il6st, Ccdc82, Scel, Rnase6, Taf13, Rdx, Cdyl, Mtus1, Herc6, Il10ra, Acss3, C1ORF194, Gck, Iqub, Rfesd, Mab21l1, Zdhhc12, Ube2f, Cog8, Pskh1, Rpp14, Cenpw, Pars2, Slc9d1, Slc29a4,
Ankrd55, Hspa12b, Tex101, Cfap57, Ppp1r14d, Frrs1, Tram1l1, Adap2, Lysmd2, Ache, Cyp26b1, Ogg1, Lyrm1, Rab4b, C6ORF211, Lipi, Sytl1, Magee2, Cdk5, Igfals, Ube2r2, Il13, Cd36, Rabl2, Col15a1,
Rgs17, Ggct, Atp2a3, Il33, Pnpla3, Etfrf1, Sp1, Slc7a10, Aifm2, Taok2, Dennd1b, Vps18, Cdnf, Cdh20, Als2cl, Hcn2, Nup37, Rnf170, Pfdn2, Tmem14c, Ankrd33, Crot, Fam20a, Ccdc137, Pnpla7,
Adgrg3, Fam76b, St6galnac1, Tsga10ip, Alkbh2, Sfxn4, Spg7, Ttc24, Trappc3, Aspa, Sox21, Krt34
